PMC9582692-CAM4-11-3886-s004.doc-0-Down-regulation N 1805 2
Homo sapiens, Enrichr library Rummagene signatures

Study: PMC9582692
Set type: gene sets mined from supplementary tables of open-access papers
Resource: https://rummagene.com/

Labelled down (177):
ACOT1, ACOT2, ACSL5, ACSM3, ACTN1, ADAMTS5, AFF1, AFP, AGPAT4, ALG13, AMOT, ANGPT1, ANKRA2, AOC3, APOD, BBX, BCL2, BCL2L10, BIN3, C1QTNF1, C1S, CAB39L, CARD10, CAV1, CCL2,
CD302, CD55, CDC50A, CEBPA, CEBPD, CEP112, CFLAR, CLCNKA, CLCNKB, CLK3, CRTAP, CSAD, CXCL12, CXCL5, CXCL6, DAAM1, DAPL1, DDX19A, DENND4C, DPH3, DPH3P1, DTNA, DUSP7, EEF1AKMT3, EID1,
EIF5, ENG, EPHA7, EPS15, ERRFI1, EVA1C, EYA4, FAT2, FBXO17, FEZF2, FHL5, FHOD3, FLT1, FRMD6, FSCN3, FST, FZD7, GABRP, GBE1, GCLC, GJC2, GNAI1, GPATCH8, GYPC, HAUS2,
HERPUD1, HOXD10, HSPA4L, INPP1, IRX1, ITGA1, JAG1, JCAD, KAT2B, LAMB1, LEPR, LHFPL6, LMNA, MAFB, MAGEH1, MAP1B, MAPK7, MGLL, MSRB3, MTHFD2L, NCAM1, NDNF, NDST2, NFIA, NIPAL3,
NISCH, NLRX1, NOS3, NPR1, NT5E, NXN, PDGFRA, PGM5, PGPEP1, PITPNB, PLCD1, PLCG2, PLIN2, PLXNA1, PML, PMP22, PNMA2, POLR1E, PPP3CB, PRELP, PROX1, PRSS12, RAG1, RAPGEF4, RASSF1,
RBP4, RBPMS, RCAN2, RFTN1, RHOBTB3, RNF169, RNF185, RNF38, RPL22, RWDD3, SCPEP1, SEMA6A, SERPINB8, SERPINF1, SERPINI2, SGK1, SH2B3, SLC29A1, SLC38A2, SLCO4A1, SLITRK5, SP1, SPG7, SPRY4, SPTAN1,
SSBP3, SYNRG, SYPL1, SYT2, TAF1, TAF1C, TAF1L, TEK, TGFBR2, THRA, TM4SF1, TMX4, TNFRSF17, TNFRSF21, TNFSF12, TNFSF12-TNFSF13, TRAF3IP2, TRIM13, TSC22D2, UBE4B, VIM, WWTR1, ZC3H7A, ZEB2, ZFYVE9,
ZNF22, ZNF827
